GAD Gene-Disease Associations
Organism: Homo sapiens
Source: Harmonizome
Gene-disease associations curated from genetic association studies

restenosis after percutaneous transluminal angioplasty: HMOX1
  disease cluster belonging to disease group other (Genetic Association Database)
kidney angiomyolipomas: IFNG
  disease cluster belonging to disease group cancer (Genetic Association Database)
caudate nucleus: GMDS, WDR41
  One of the centrally-located portions of the brain affected by Huntington's Disease. Speech and swallowing problems arise when this region and another region called the putamen are affected. (BRENDA Tissue and Enzyme Source Ontology, BTO_0000211)
opiate abuse: SLC6A3, SLC6A4
  disease cluster belonging to disease group chemdependency (Genetic Association Database)
manic-depressive illness: GABRB1, INPP1, MAOA, SLC6A4
  disease cluster belonging to disease group psych (Genetic Association Database)
thrombangiitis obliterans: NOS3
  disease cluster belonging to disease group unknown (Genetic Association Database)
plasmodium falciparum malaria: CRP
  A malaria described as a severe form of the disease caused by a parasite Plasmodium falciparum, which is marked by irrregular recurrence of paroxysms and prolonged or continuous fever. (Human Disease Ontology, DOID_14067)
selenium: APOE
dose of nevirapine or efavirenz: ABCB1, CYP2B6, CYP3A4, CYP3A5
  disease cluster belonging to disease group pharmacogenomic (Genetic Association Database)
chromosomal instability; friedreich ataxia;: POLG
  disease cluster belonging to disease group unknown (Genetic Association Database)
dermatomyositis/ polymyositis: HLA-DQB1
  disease cluster belonging to disease group immune (Genetic Association Database)
dejerine-sottas neuropathy: PMP22
  OMIM mapping confirmed by DO. [SN]. (Human Disease Ontology, DOID_0050540)
contact sensitisation: NAT2
  disease cluster belonging to disease group immune (Genetic Association Database)
rosacea: GSTM1, GSTP1, GSTT1
cryptorchidism; klinefelter syndrome: AR, INSL3, RXFP2
  disease cluster belonging to disease group developmental (Genetic Association Database)
diaphragmatic hernia: FTL
  A diaphragm disease characterized by the lack of development of all or part of the diaphragm, which results in an abnormal opening that allows the stomach and intestines to move into the chest cavity and crowd the heart and lungs. (Human Disease Ontology, DOID_3827)
plasmodium falciparum reinfections: TNF
  disease cluster belonging to disease group infection (Genetic Association Database)
polymyalgia rheumatica/giant cell arteritis: ICAM1
  disease cluster belonging to disease group other (Genetic Association Database)
paraoxonase: PON1, PON3
sibutramine: CYP2B6, CYP2C19, CYP3A5
diurnal preference: CLOCK, PER2
  disease cluster belonging to disease group other (Genetic Association Database)
endometriosis; leiomyoma: ACE
  disease cluster belonging to disease group reproduction (Genetic Association Database)
clinicopathological parameters: TP53
  disease cluster belonging to disease group cancer (Genetic Association Database)
klippel-trenaunay-weber syndrome: AGGF1
  A rare congenital syndrome characterized by large cutaneous hemangiomata with hypertrophy of the related bones and soft tissues. (Human Disease Ontology, DOID_2926)
memory decline: APOE
  disease cluster belonging to disease group aging (Genetic Association Database)
cyclophosphamide pharmacokinetics: CYP2B6, CYP2C19, CYP2C9
  disease cluster belonging to disease group pharmacogenomic (Genetic Association Database)
postnatal growth: IGF1
  disease cluster belonging to disease group developmental (Genetic Association Database)
dicloxacillin pharmacokinetics: ABCB1
  disease cluster belonging to disease group unknown (Genetic Association Database)
folate; hyperhomocystinemia: FOLH1
  disease cluster belonging to disease group other (Genetic Association Database)
acetaminophen: ETNK2, LMX1A
